# sarcoma (part 1 of 2)

Organism: Rattus norvegicus
Source: Rat Genome Database disease ontology annotations
Further genes annotated only to more specific terms: 1638
Evidence codes: IEP expression pattern; IMP mutant phenotype; ISO sequence orthology

A cell type cancer that has material basis in abnormally proliferating cells derives from embryonic mesoderm.

Genes annotated directly (386):
- Aars1 (alanyl-tRNA synthetase 1): ISO from ClinVar PMID:25741868
- Aars2: ISO from ClinVar PMID:25741868
- Abca4: ISO from ClinVar PMID:10090887
- Abcd4: ISO from ClinVar PMID:25741868
- Aco1: ISO from ClinVar PMID:25741868
- Aco2: ISO from ClinVar PMID:25741868
- Acot9: ISO from ClinVar PMID:25741868
- Actg1: ISO from ClinVar PMID:24033266
- Actn4: ISO from ClinVar PMID:25741868
- Acvrl1: ISO from ClinVar PMID:25741868
- Adamts10: ISO from ClinVar PMID:25741868
- Adamts9: ISO from ClinVar PMID:25741868
- Adcy10: ISO from ClinVar PMID:25741868
- Adk: ISO from ClinVar PMID:28492532
- Adss1: IEP PMID:2560335
- Adss2: IEP PMID:2560335; ISO from ClinVar
- Aebp1: ISO from ClinVar PMID:25741868
- Afg2a: ISO from ClinVar PMID:28492532
- Agrn: ISO from ClinVar PMID:25741868
- Ahdc1: ISO from ClinVar PMID:25741868
- Aip: ISO from ClinVar PMID:22720333
- Aldh18a1: ISO from ClinVar PMID:25741868
- Aldh7a1: ISO from ClinVar PMID:25741868
- Alg8: ISO from ClinVar PMID:25741868
- Alpk3: ISO from ClinVar PMID:28492532
- Ampd2: ISO from ClinVar PMID:25741868
- Ankrd26: ISO from ClinVar PMID:25741868
- Anks3 (ankyrin repeat and sterile alpha motif domain containing 3): ISO from ClinVar PMID:25741868
- Anxa11: ISO from ClinVar PMID:25741868
- Ap5z1: ISO from ClinVar PMID:25741868
- Aprt: ISO from ClinVar PMID:25741868
- Arfgef2: ISO from ClinVar PMID:25741868
- Atad3a: ISO from ClinVar PMID:25741868
- Atad5: ISO from ClinVar | susceptibility, ISO PMID:21901109
- Atm: ISO from ClinVar PMID:25741868
- Atp8b1: ISO from ClinVar PMID:25741868
- Atrn (attractin): ISO from ClinVar PMID:25741868
- Atrx: ISO PMID:26428317
- Atxn3: ISO from ClinVar PMID:25741868
- B3glct: ISO from ClinVar PMID:25741868
- B4galnt1: ISO from ClinVar PMID:25741868
- Bace2: ISO from ClinVar PMID:25741868
- Bbs5: ISO from ClinVar PMID:25741868
- Bmper: ISO from ClinVar PMID:28492532
- C1qc: ISO from ClinVar PMID:25741868
- C2cd3: ISO from ClinVar PMID:25741868
- Ca8: ISO from ClinVar PMID:25741868
- Cacna1c: ISO from ClinVar PMID:25741868
- Calm1: ISO from ClinVar PMID:28492532
- Card11: ISO from ClinVar PMID:25741868
- Card14: ISO from ClinVar PMID:25741868
- Ccdc78: ISO from ClinVar PMID:28492532
- Ccdc88c: ISO from ClinVar PMID:18414213
- Ccl2: IEP PMID:25667449
- Ccnf: ISO from ClinVar PMID:25741868
- Ccng1: ISO PMID:27982046 | treatment, ISO PMID:19532136
- Cd164 (CD164 molecule): ISO from ClinVar PMID:28492532
- Cd33 (CD33 molecule): ISO from ClinVar PMID:25741868
- Cdc14a: ISO from ClinVar PMID:24033266
- Cdin1: ISO from ClinVar PMID:25741868
- Cdk5rap2: ISO from ClinVar PMID:25741868
- Cep104: ISO from ClinVar PMID:25741868
- Cep290: ISO from ClinVar PMID:25741868
- Cep63: ISO from ClinVar PMID:18414213
- Cfap418: ISO from ClinVar PMID:28492532
- Cfl2: ISO from ClinVar PMID:28492532
- Chd1l: ISO from ClinVar PMID:28492532
- Chek2: ISO from ClinVar PMID:15145354
- Cit: ISO from ClinVar PMID:25741868
- Clcn2: ISO from ClinVar PMID:25741868
- Cldn19: ISO from ClinVar PMID:25741868
- Cln3: ISO from ClinVar PMID:25741868
- Cntn6: ISO from ClinVar PMID:25741868
- Col11a1: ISO from ClinVar PMID:28492532
- Col12a1: ISO from ClinVar PMID:25741868
- Col13a1: ISO from ClinVar PMID:25741868
- Col1a1: ISO from ClinVar PMID:11317364
- Col1a2: ISO from ClinVar PMID:11007540
- Col3a1: ISO from ClinVar PMID:25741868
- Col4a1: ISO from ClinVar PMID:22522439
- Col4a2 (collagen type IV alpha 2 chain): ISO from ClinVar PMID:25741868
- Col4a5: ISO from ClinVar PMID:10094548
- Col5a2: ISO from ClinVar PMID:16199547
- Col6a1: ISO from ClinVar PMID:17576681
- Col6a2 (collagen type VI alpha 2 chain): ISO from ClinVar PMID:12840783
- Col6a3: ISO from ClinVar PMID:24033266
- Coq8b: ISO from ClinVar PMID:25741868
- Cox10: ISO from ClinVar PMID:22592081
- Cps1 (carbamoyl-phosphate synthase 1): ISO from ClinVar PMID:25741868
- Cpt1a: ISO from ClinVar PMID:17576681
- Crispld2: ISO from ClinVar PMID:25741868
- Crkl: ISO from ClinVar PMID:25741868
- Cryz (crystallin zeta): ISO from ClinVar PMID:25741868
- Csde1: ISO from ClinVar PMID:28492532
- Csf2: ISO from CTD PMID:11605069
- Ctc1 (CST telomere replication complex component 1): ISO from ClinVar PMID:25741868
- Ctr9: ISO from ClinVar PMID:28492532
- Cubn: ISO from ClinVar PMID:22277662
- Cwf19l1: ISO from ClinVar PMID:25741868
- Cycs: ISO from ClinVar PMID:25741868
- Cyp11b2: ISO from ClinVar PMID:15807871
- Dbt: ISO from ClinVar PMID:25741868
- Dchs1: ISO from ClinVar PMID:28492532
- Dclre1b: ISO from ClinVar PMID:25741868
- Dctn1: ISO from ClinVar PMID:19506225
- Ddhd1: ISO from ClinVar PMID:28492532
- Depdc5: ISO from ClinVar PMID:25741868
- Dicer1: ISO from ClinVar PMID:25741868
- Dip2c: ISO from ClinVar PMID:25741868
- Dld: ISO from ClinVar PMID:25741868
- Dmd (dystrophin): ISO from ClinVar PMID:18583217
- Dnah11: ISO from ClinVar PMID:25741868
- Dnajb11: ISO from ClinVar PMID:25741868
- Dnmt1: ISO from ClinVar PMID:25741868
- Dnmt3a: ISO from ClinVar PMID:24614070
- Dnmt3b: ISO from ClinVar PMID:25741868
- Dock2: ISO from ClinVar PMID:25741868
- Dock6: ISO from ClinVar PMID:25741868
- Dock8: ISO from ClinVar PMID:24033266
- Dpyd: ISO from ClinVar PMID:10071185
- Drc4: ISO from ClinVar PMID:28492532
- Dsg2: ISO from ClinVar PMID:24033266
- Dync2i2: ISO from ClinVar PMID:28492532
- Dysf: ISO from ClinVar PMID:28492532
- Egf: ISO from ClinVar PMID:25741868
- Eif2b2 (eukaryotic translation initiation factor 2B subunit beta): ISO from ClinVar PMID:25741868
- Eif2b3: ISO from ClinVar PMID:25741868
- Eogt: ISO from ClinVar PMID:25741868
- Erbin: ISO from ClinVar PMID:25741868
- Ercc8: ISO from ClinVar PMID:19894250
- Fasn: ISO from ClinVar PMID:25741868
- Fat1: ISO from ClinVar PMID:25741868
- Fat2: ISO from ClinVar PMID:28492532
- Fat3: ISO from ClinVar PMID:25741868
- Fbln5: ISO from ClinVar PMID:25741868
- Fbn2: ISO from ClinVar PMID:25741868
- Fkbp10: ISO from ClinVar PMID:25741868
- Flad1 (flavin adenine dinucleotide synthetase 1): ISO from ClinVar PMID:25741868
- Flcn: ISO from ClinVar PMID:25741868
- Flnc: ISO from ClinVar PMID:23109048
- Fmn1: ISO from ClinVar PMID:28492532
- Foxp1: ISO from ClinVar PMID:25741868
- Fras1: ISO from ClinVar PMID:25741868
- Frem1: ISO from ClinVar PMID:25741868
- Ftcd: ISO from ClinVar PMID:25741868
- Fus: ISO from ClinVar; ISO PMID:21658743; ISO PMID:21677541
- Fyb1: ISO from ClinVar PMID:25741868
- Gaa: ISO from ClinVar PMID:11071489
- Gjb2: ISO from ClinVar PMID:12792423
- Glis2: ISO from ClinVar PMID:25741868
- Gnal: ISO from ClinVar PMID:25741868
- Gpd1l: ISO from ClinVar PMID:25741868
- Gpt2: ISO from ClinVar PMID:25741868
- Grhl2: ISO from ClinVar PMID:24033266
- Grin2b: ISO from ClinVar PMID:25741868
- Gsr: ISO from ClinVar PMID:28492532
- Gstp1 (glutathione S-transferase pi 1): ISO from CTD PMID:17152492
- Gucy2c: ISO from ClinVar PMID:25741868
- Gys1: ISO from ClinVar PMID:17576681
- Hexa: ISO from ClinVar PMID:16088929
- Hk1: ISO from ClinVar PMID:25741868
- Hnf1b: ISO from CTD PMID:39887605
- Hnrnpu: ISO from ClinVar PMID:28492532
- Homer2: ISO from ClinVar PMID:25741868
- Hr: ISO from ClinVar PMID:25741868
- Hsd17b4: ISO from ClinVar PMID:25741868
- Hspb1: disease progression, ISO PMID:21833720
- Hspg2: ISO from ClinVar PMID:25741868
- Ifih1: ISO from ClinVar PMID:25741868
- Ifng: ISO from CTD PMID:9794839
- Ift172: ISO from ClinVar PMID:25741868
- Ift81: ISO from ClinVar PMID:25741868
- Il17rc: ISO from ClinVar PMID:25741868
- Itch: ISO from ClinVar PMID:25741868
- Itga2b: ISO from ClinVar PMID:25741868
- Itga4 (integrin subunit alpha 4): ISO from ClinVar PMID:25741868
- Itga7: ISO from ClinVar PMID:24033266
- Jph2 (junctophilin 2): ISO from ClinVar PMID:24033266
- Kansl1: ISO from ClinVar PMID:25741868
- Kcnab2: ISO from ClinVar PMID:28492532
- Kcnd3: ISO from ClinVar PMID:11310586
- Kcnh2: ISO from ClinVar PMID:25741868
- Kcnj5: ISO from ClinVar PMID:25741868
- Kcnq4: ISO from ClinVar PMID:24033266
- Kdr (kinase insert domain receptor): ISO from ClinVar; ISO PMID:15823121
- Kdsr: ISO from ClinVar PMID:25741868
- Kif1c: ISO from ClinVar PMID:25741868
- Kif26b: ISO from ClinVar PMID:25741868
- Kif5c: ISO from ClinVar PMID:25741868
- Knl1: ISO from ClinVar | treatment, ISO PMID:31089155
- Lacc1: ISO from ClinVar PMID:25741868
- Lama2: ISO from ClinVar PMID:12552556
- Lama3: ISO from ClinVar PMID:28492532
- Lama5: ISO from ClinVar PMID:25741868
- Lamb2: ISO from ClinVar PMID:20556798
- Lamc1: ISO from ClinVar PMID:25741868
- Lct: ISO from ClinVar PMID:25741868
- Ldb3: ISO from ClinVar PMID:25741868
- Lhx8: ISO from ClinVar PMID:25741868
- Lig1: ISO from ClinVar PMID:25741868
- Lman1: ISO from ClinVar PMID:25741868
- Lrp4: ISO from ClinVar PMID:25741868
- Lrp5: ISO from ClinVar PMID:15024691
- Lss: ISO from ClinVar PMID:25741868
- Ltbp4: ISO from ClinVar PMID:28492532
- Maml3: ISO from ClinVar; ISO from CTD PMID:24859338
- Manba: ISO from ClinVar PMID:28492532
- Map3k6: ISO from ClinVar PMID:25741868
- Mars1: ISO from ClinVar PMID:25741868
- Mccc1: ISO from ClinVar PMID:25741868
- Mcl1: ISO from CTD PMID:15217956
- Mdm2: ISO from ClinVar; ISO PMID:1614537
- Med23: ISO from ClinVar PMID:25741868
- Mefv: ISO from ClinVar PMID:25741868
- Megf8: ISO from ClinVar PMID:28492532
- Met: ISO from ClinVar; ISO PMID:7693339
- Mfn2: ISO from ClinVar PMID:16043786
- Mme: ISO from ClinVar PMID:25741868
- Mocs1: ISO from ClinVar PMID:28492532
- Mrpl3: ISO from ClinVar PMID:25741868
- Mrtfa: ISO from ClinVar PMID:28492532
- Msh6: ISO from ClinVar PMID:25741868
- Mtr: ISO from ClinVar PMID:25741868
- Mtrr: ISO from ClinVar PMID:25741868
- Myh7b: ISO from ClinVar PMID:28492532
- Mylk: ISO from ClinVar PMID:25741868
- Nbea: ISO from ClinVar PMID:25741868
- Ncor1: ISO from ClinVar PMID:25741868
- Ndufv1: ISO from ClinVar PMID:28492532
- Ndufv3: ISO from ClinVar PMID:24033266
- Nf1: ISO from ClinVar PMID:16944272; ISO from CTD PMID:20601955
- Nfkb2: ISO from ClinVar PMID:24033266
- Nipbl: ISO from ClinVar PMID:25741868
- Nos1: ISO from ClinVar PMID:25741868
- Notch1: ISO from ClinVar PMID:15472075
- Nprl3: ISO from ClinVar PMID:25741868
- Nsmf: ISO from ClinVar PMID:25741868
- Nt5c3a: ISO from ClinVar PMID:25741868
- Nup205: ISO from ClinVar PMID:25741868
- Nup93: ISO from ClinVar PMID:25741868
- Ogdh: ISO from ClinVar PMID:28492532
- Ogg1: ISO PMID:16024598
- Osbpl2: ISO from ClinVar PMID:24033266
- Otof: ISO from ClinVar PMID:16199547
- P2rx2: ISO from ClinVar PMID:24033266
- P3h1: ISO from ClinVar PMID:25741868
- P3h2: ISO from ClinVar PMID:25741868
- Pacs1: ISO from ClinVar PMID:25741868
- Palb2: ISO from ClinVar PMID:17200668
- Pax3: ISO from CTD PMID:24859338
- Pde10a (phosphodiesterase 10A): ISO from ClinVar PMID:25741868
- Pdgfrb: ISO from ClinVar PMID:25741868
- Pdhx: treatment, ISO PMID:31089155
- Pecam1: ISO PMID:21760628
- Pex1: ISO from ClinVar PMID:25741868
- Pex5 (peroxisomal biogenesis factor 5): ISO from ClinVar PMID:25741868
- Pex6: ISO from ClinVar PMID:25741868
- Pgm2: ISO from ClinVar PMID:25741868
- Phgdh: ISO from ClinVar PMID:25741868
- Phka2: ISO from ClinVar PMID:17689125
- Phyh: ISO from ClinVar PMID:14974078
- Pigg: ISO from ClinVar PMID:25741868
- Pigo: ISO from ClinVar PMID:28492532
- Pigt: ISO from ClinVar PMID:25741868
- Pik3ca: ISO from ClinVar; ISO from CTD PMID:20601955
- Pik3cd: ISO from ClinVar PMID:25741868
- Pkd1l1: ISO from ClinVar PMID:25741868
- Pkhd1: ISO from ClinVar PMID:25741868
- Plekhm2: ISO from ClinVar PMID:28492532
- Plod1: ISO from ClinVar PMID:28492532
- Pms1: ISO from ClinVar PMID:28492532
- Pms2: ISO from ClinVar PMID:28492532
- Pnpla8: ISO from ClinVar PMID:25741868
- Pold1: ISO from ClinVar PMID:25741868
- Pole: ISO from ClinVar PMID:25741868
- Polq: ISO from ClinVar PMID:25741868
- Polr3a: ISO from ClinVar PMID:25741868
- Pomt1: ISO from ClinVar PMID:18414213
- Por: ISO from ClinVar PMID:14758361
- Pot1: ISO from ClinVar PMID:25741868
- Ppib (peptidylprolyl isomerase B): ISO from ClinVar PMID:25741868
- Ppp2r3a: ISO from ClinVar PMID:25741868
- Pramex1: ISO from CTD PMID:16179254
- Prepl: ISO from ClinVar PMID:25741868
- Prkg1: ISO from ClinVar PMID:25741868
- Prkra (protein activator of interferon induced protein kinase EIF2AK2): ISO from ClinVar PMID:25741868
- Pten: ISO from ClinVar PMID:17576681
- Ptprb: ISO from ClinVar | treatment, ISO PMID:31089155
- Ptpro: ISO from ClinVar PMID:25741868
- Ptprs: ISO from ClinVar PMID:25741868
- Ptprt: ISO from ClinVar PMID:25741868
- Pyroxd1: ISO from ClinVar PMID:25741868
- Rab3gap1: ISO from ClinVar PMID:25741868
- Rasgrp2: ISO from ClinVar PMID:19064721
- Rb1: ISO from ClinVar PMID:25741868
- Rbpj: ISO from ClinVar PMID:25741868
- Recql4: ISO from ClinVar PMID:17576681
- Rit1: ISO from ClinVar PMID:23765226
- Rnaseh2b: ISO from ClinVar PMID:25741868
- Rnaseh2c: ISO from ClinVar PMID:25500883
- Rpl26: ISO from ClinVar PMID:25741868
- Runx2: ISO from ClinVar PMID:25741868
- Ryr2: ISO from ClinVar PMID:24033266
- Samd11: ISO from ClinVar PMID:25741868
- Scarb1 (scavenger receptor class B, member 1): ISO from ClinVar PMID:25741868
- Scn11a: ISO from ClinVar PMID:28492532
- Sec24d: ISO from ClinVar PMID:25741868
- Serpina1: ISO from ClinVar PMID:10194472
- Serpinh1: ISO from ClinVar PMID:25741868
- Setd2: ISO from ClinVar PMID:25741868
- Sil1: ISO from ClinVar PMID:25741868
- Skic3: ISO from ClinVar PMID:25741868
- Slc17a5: ISO from ClinVar PMID:25741868
- Slc39a13: ISO from ClinVar PMID:28492532
- Slc6a8: ISO from ClinVar PMID:15154114
- Smarca2: ISO from ClinVar PMID:28492532
- Smarca4: ISO from ClinVar; ISO from CTD PMID:26343384
- Snapc4: ISO from ClinVar PMID:25741868
- Snx10: ISO from ClinVar PMID:25741868
- Snx14: ISO from ClinVar PMID:28492532
- Sord: ISO from ClinVar PMID:25741868
- Sos1 (SOS Ras/Rac guanine nucleotide exchange factor 1): ISO from ClinVar PMID:10675333
- Sox2: ISO from CTD PMID:26343384
- Sp110: ISO from ClinVar PMID:25741868
- Sparc (secreted protein acidic and cysteine rich): ISO from ClinVar PMID:25741868
- Speg: ISO from ClinVar PMID:25741868
- Sptan1 (spectrin, alpha, non-erythrocytic 1): ISO from ClinVar PMID:25741868
- Sptbn2: ISO from ClinVar PMID:25741868
- Srebf2: treatment, ISO PMID:31089155
- Stac3: ISO from ClinVar PMID:28492532
- Stat3: ISO from ClinVar PMID:28492532
- Stim1: ISO from ClinVar PMID:25741868
- Suox: ISO from ClinVar PMID:25741868
- Syne1: ISO from ClinVar PMID:25401298
- Syt2: ISO from ClinVar PMID:25741868
- Szt2: ISO from ClinVar PMID:25741868
- Taldo1: ISO from ClinVar PMID:25741868
- Tbc1d24: ISO from ClinVar PMID:24033266
- Tbc1d8b: ISO from ClinVar PMID:25741868
- Tbk1 (TANK-binding kinase 1): ISO from ClinVar PMID:25741868
- Tbxas1: ISO from ClinVar PMID:25741868
- Tctn1 (tectonic family member 1): ISO from ClinVar PMID:25741868
- Tdp1: ISO from ClinVar PMID:25741868
- Tfg: ISO from ClinVar PMID:25741868
- Tfr2: ISO from ClinVar PMID:25741868
- Tgfb1: ISO from ClinVar PMID:25741868
- Tgfb3: ISO from ClinVar PMID:25741868
- Tlr7: ISO from ClinVar PMID:25741868
- Tnf: ISO from CTD PMID:15675481
- Tnfrsf13b: ISO from ClinVar PMID:17576681
- Tnni3: ISO from ClinVar PMID:25741868
- Tns2: ISO from ClinVar PMID:28492532
- Tnxb: ISO from ClinVar PMID:25741868
- Tp53: ISO from ClinVar PMID:10411893; ISO from GAD PMID:15118671; ISO from CTD PMID:19258306; 1 more | onset, IMP PMID:21854749 | treatment, ISO PMID:31089155
- Tp53bp2: ISO from ClinVar PMID:28492532
- Tpi1: ISO from ClinVar PMID:25741868
- Trappc11 (trafficking protein particle complex subunit 11): ISO from ClinVar PMID:25741868
- Trdn: ISO from ClinVar PMID:24033266
- Triobp: ISO from ClinVar PMID:25741868
- Trip11: ISO from ClinVar PMID:25741868
- Trmu: ISO from ClinVar PMID:25741868
- Trpc6: ISO from ClinVar PMID:28492532
- Trpv4: ISO from ClinVar PMID:25741868
- Ttc21b: ISO from ClinVar PMID:28492532
- Ttn: ISO from ClinVar PMID:23861362
- Uba1: ISO from ClinVar PMID:25741868
- Ubr4: ISO from ClinVar PMID:25741868
- Usp18: ISO from ClinVar PMID:25741868
- Usp7 (ubiquitin specific peptidase 7): ISO from ClinVar PMID:28492532
- Utp4: ISO from ClinVar PMID:28492532
- Vcl: ISO from ClinVar PMID:25741868
- Vps13a: ISO from ClinVar PMID:25741868
- Vps13c: ISO from ClinVar PMID:25741868
- Vps33b: ISO from ClinVar PMID:25741868
- Vps45: ISO from ClinVar PMID:25741868
- Wdr35: ISO from ClinVar PMID:28492532
- Whrn: ISO from ClinVar PMID:24033266
- Wnk1: ISO from ClinVar PMID:25741868
- Wnk4: ISO from ClinVar PMID:25741868
- Wrn: ISO from ClinVar PMID:17576681
- Xdh: ISO from ClinVar PMID:25741868
- Xpc: ISO from ClinVar PMID:18414213
- Zc3h4: ISO from ClinVar PMID:25741868
- Zcchc8: ISO from ClinVar PMID:25741868
- Zfp57: ISO from ClinVar PMID:18414213
- Zfyve27: ISO from ClinVar PMID:16826525

Genes annotated directly: ISO from ClinVar (5120):
Dgki, Map3k12, Mcm2, Cttn, Fbxo27, Cpeb1, Pde3b, Gtf2a2, Cnot9, Arhgef17, Frs3, Adcy2, Slc37a4, Asb2, Tcof1, Foxo1, Abcf1, Pcyox1l, Fra10ac1, Son, Pusl1, Unc13b, Cdca2, Ptpn13, Trpm6,
Mmp14, Zfp106, Bcorl1, Uso1, Slit3, Myl7, Tor1aip2, Rbm48, Tle2, Gapdh, Slc29a3, Aida, Sumo1, Rusf1, Ano8, Nasp, Chd7, Mtmr4, Ank1, Ddx46, Panx1, Alox15b, Lrrc9, Vrk2, Brd9,
Man1a1, Rft1, Impa2, Rps5, Lmbr1, Rac2, Potefam1l1, Tbck, Apc2, Atf6b, Clec16a, Snupn, Izumo1r, Tmem63a, Trak1, Ccdc88b, Nr4a1, Slc7a10, Asap1, Uts2, Etnppl, Arl5b, Plrg1, Naaa, Dzip3,
Dennd5b, Abhd12b, Rcor3, Prkab1, Phf3, Fanci, Clptm1, Amigo2, Ccdc157, Gid8, Iqck, Slc2a7, Btc, Pak5, Strip1, Ppp1r36, Cry2, Letm1, Dock4, Creb5, Emc7, Gc, Amfr, Trmt6, Actn1,
Atp5f1d, Ankmy1, Bpi, Mep1a, Sgip1, Pmepa1, Srrm2, Ap5m1, Adamts15, Gigyf1, Kctd17, Ccdc12, Ano10, Sel1l, Eefsec, Znf773, Ttc39b, Nt5dc1, Timm17a, Pdlim5, Ltbp2, Kiaa0319, Tet3, Flnb, Relch,
Septin9, Dync2h1, Tbcd, Strbp, Dgkz, Aox1, Klhl4, Dpysl4, Ctsz, Mertk, Cep83, Stx3, Sema3c, Tmem132c, Asgr2, Ppp1r12b, Wnt4, Grhpr, Krt76, Cabcoco1, Exoc6, Pitpnm1, Nek10, Scaper, Atg13,
Decr1, Slc19a1, Snx11, Mapk8, Plekha4, C7h19orf25, Mrps5, Map2k1, Sh3pxd2b, Vsig2, Zfp330, Ano9, Slc1a5, Poc5, Plxdc1, Nme8, Baiap3, Lrriq1, Ppfia4, Styx, Cobl, Acox2, Zfp273l-ps1, Nuggc, Cntnap4,
Brsk1, Tmem138, Snrpf, Muc16, Grid1, Kif9, Wac, Ptpn4, Myo9a, Arhgap45, Per1, Evl, Ar, Hnf4g, Kcnn1, Dab2ip, Bach1, Lgmn, Gda, Kmt5a, Cln8, Col11a2, Park7, Tom1, Cntrob,
Golga4, C1h19orf12, Smarcc2, Sez6l, Acot11, Lin7c, Psen2, Insig2, Tars3, Armh4, Col7a1, Lman2l, Nmt2, Lgals3bp, Akt2, Rnf214, C2cd2l, Tmem62, Lyst, Krt16, Trim23, Calcoco2, Rai1, Hoxd10, Tfeb,
Sh3pxd2a, Fgf11, Akr7a2, Fam20a, Rgs13, Myh9, Nacad, Lmo7, Dkkl1, Prrt4, Ube3c, Ubap2l, Kdm8, Klc4, Akt1, Rchy1, Pbx2, Bsg, Ncoa2, Scarf1, Cttnbp2nl, Slc4a8, Rab2b, Znf740, Hspbp1,
Tsga10, Acsbg1, Trim24, Nagpa, Dixdc1, Tmtc1, Gtf2ird1, Gpr160, Dnajc15, Tonsl, F12, Rundc1, Fblim1, Pik3r2, Klhdc1, Uck1, Vars1, Prdm11, Copz2, Ap2b1, Dctn5, Eif1, Aup1, Asl, Clcn5,
Pfdn5, Mep1b, Cbl, Pkd1l3, Dnaja2, Prex1, Arsk, Mpp2, Cul4b, Iqgap1, Mobp, Parpbp, N4bp2, Tpcn1, Dcun1d1, Ppp2r5a, Pcnt, Tspan4, Galnt14, Unc93b1, Igdcc3, Ppp2r3b, Cep131, Hdhd5, Arl2bp,
Rfx1, Zkscan2, Rpgrip1l, Fzr1, Mypop, Cth, Nkx2-5, Slc6a11, Camta1, Fastk, Scaf8, Tmem59l, Sytl3, Picalm, Ddx43, Lrrc36, Folh1, Me1, Wwc2, Birc6, Itga1, Mill1, Il16, Ush2a, Ptgfrn,
Ikzf3, Usp35, Gatd1, Znfx1, Emcn, Cela2a, Sema3a, Jph3, Apold1, Gsdme, Tnn, Cabp1, Muc1, Cimap3, Zfp367, Papolg, Ccnh, Ppif, Trip12, Cpxm2, Ascc2, Ascl1, Scrt1, Adam19, Tarbp1,
Dbnl, Casz1, Cfap126, Slc25a10, Vgf, Tmc5, Ofd1, Abhd10, Atp13a3, Cwc22, Ccdc40, Celf4, Cmtm5, Ebag9, Sec23ip, Ssbp2, Samd10, Shank1, Akap11, Lims1, Fignl2, Txlna, Nat1, Chaf1b, Ring1,
Cab39, Ints2, Shc3, Sertm1, Katna1, Rhbdf1, Sptbn1, Bnc2, Oxr1, Vps16, Abca3, Pepd, Lima1, Pptc7, Itfg2, Mtap, Pip4k2c, Aplp2, Ppl, Fancd2, Whamm, Nrk, Slc8a1, LOC130046242, Nfatc4,
Kansl3, Acacb, Kpna4, Pabpc5, Pfkfb3, Ndufa9, Carhsp1, Fer, Slc41a2, Pwwp3a, Mdn1, Tbc1d2b, Plxna4, Ak9, Vps25, Prss21, Prr12, Bpifb4, Gnb1l, Entpd7, Cd2bp2, Sec14l1, Wdr5, G6pc3, Gba2,
Ciao2a, Dlg3, Tysnd1, Fads1, Chd8, Fam32a, Yes1, Slc35e4, Ints9, Atp6v1e1, Lime1, Ppp1cb, Mmrn2, Hmgxb3, Taok2, Lyplal1, Efr3a, Lypd5, Wdr62, Bcr, Slc25a13, Zscan20, Cpz, Mog, Bcl2l11,
Man1c1, Uba6, Prune2, Mllt1, Fbh1, Cav1, Lpin2, Septin2, Slc1a1, Kars1, Pdia4, Rnf217, Apoa2, Mcm7, Tmco6, Ikbip, Bbx, Rbfa, Meikin, Vps28, Fzd6, Rbm20, Dnajc19, Slco4c1, Nlrx1,
Cacna1e, Gdpd1, Pitrm1, Fuz, Sepsecs, Stac2, Nme9, Tmem176a, Ech1, Adamts5, Aire, Aoc3, Nsun4, Fbxo38, Rilpl2, Zfp873, Hkdc1, Myo1f, Myo16, Rrp8, C1ql2, Wdr36, Mrnip, Vrk3, Upk3a,
Samd14, Fbxo6, Zfp612, Itga3, Kank4, Irak2, Cdk2ap1, Elp2, Gmeb2, Slc25a27, Pcid2, Svil, Ptp4a3, Ncapg2, Cbx7, Kif2c, Sf3a3, Gpc3, Helz2, Tnrc6b, Skap2, Ncald, Ildr2, Snx7, Ntng1,
Pld6, Pcgf1, Tab1, Cep152, Smarcad1, Kctd18, Lrpprc, Tmbim6, Taf1a, Nsrp1, Evi5l, Plekhh2, Gpx7, Mbtps1, Krt23, Man2a2, Zfp598, Cfap46, Myo5a, Mterf1, Pald1, Prr14, Mybbp1a, Ppm1a, Pacsin1,
Atg9a, Klhl5, Calu, Fubp1, Leprotl1, Ldb1, Trim41, Herpud2, Spock1, Best3, Kdm6b, Fbxl16, Ddit3, Srpk2, Tmed6, Dcaf15, Dnajc4, Arid1b, Thoc5, Epb41l1, Zfp600, Rps6ka5, Il18bp, Slc2a5, Slc23a2,
Paxip1, Cacna1d, Ranbp3, Znrf3, Zfp317, Tppp3, Vti1a, Nudt8, Slc9c2, Kif26a, Ndufa10, Podxl2, Rab14, Rab39a, Shroom2, Ankfn1, Plekhb1, Fhl1, Nup58, Ppig, Vstm2b, Trappc14, Tubgcp5, Man1b1, Aff1,
Ubtd2, Cog6, Axl, Hhla1, Ppp1r10, Rpe, Xkr4, Oaz2, Cnnm4, Rc3h2, Elapor2, Adgrg1, Skic8, Prpf4b, Csrp1, 4921524L21Rikl1, Adam11, Ndufb10, Casp2, Pdia5, Clic2, Inpp5a, Golm1, Ccdc77, Pip4k2a,
Sec24a, Usp46, Cd109, Map4k1, Bmp7, Nadsyn1, Phf21b, Dock5, Lipm, Gcm2, Enox2, Ttc7a, Flvcr1, Plb1, Gpatch1, Vipas39, Sik3, Tsnare1, Ddx20, Dmtn, Ighmbp2, Rpusd1, Col28a1, Mypn, Gabrb3,
Nos2, Farp1, Gart, Lrp1, Tex101, Asb9, Heatr5b, Dcaf7, Wdr86, Uhrf1, Ift140, Gak, Myo1d, Cpsf7, Plcg1, Orc4, Nek9, Fam13b, Nsun7, Utp20, Cdr2, Mlx, Dnah6, Zranb1, Pan3,
Igsf11, Cyp27a1, Sorcs1, Frmd8, Smc2, Slc24a3, Atp13a4, Tmcc1, St8sia4, Veph1, Mpig6b, Rab40c, Ltbr, Uaca, Mrgbp, Reep4, Uchl3, Cdk20, Lrch1, Dsn1, Ube3b, Asgr1, Faap20, Gusb, Dhrs13,
Gemin5, Ssh1, Slco4a1, Hoxa1, Txn1, Psmd12, Scarb2, Il6r, Ect2, Nfyc, Pcnx3, Ewsr1, Jakmip1, Zfr2, Tardbp, Golgb1, Glis3, Sms, Smc1a, Ifnar1, Pnn, Ntrk2, Sh3gl3, Shmt1, Hcn1,
Bpifa1, Gng11, Egfl7, Ssu72, Bach2, Bcl2l13, Tcf20, Sos2, Ubtf, Efcab12, Ptgr2, Pibf1, Zfp263, Dhx34, Dcst2, Synpo, Wdr81, Tnik, Rfwd3, Usp34, Bod1, Bhmt2, Igfbpl1, Cttnbp2, Tcp1,
Fbln1, Pdss1, Cic, Plekha1, Nanos3, Usp36, N4bp1, Pak1ip1, Ank3, Pabpc1l, Kif20b, Eif4a2, Bicd1, Serbp1, Mycbpap, Washc3, Ttll9, Pard3, Catsperd, Slc30a7, Prg4, Aldh3b1, Mia2, Eps15l1, Rpa1,
Erbb3, Gpc1, Ptk7, Supt6h, Taf1, Vma12, Lats2, Cdk12, Nod2, Tesmin, Ing4, Bpgm, Naa25, Tubgcp3, Nmd3, Dipk2b, Traf5, Hsp90b1, Cfap251, Atp6v1c2, Stag1, Patl1, Cep162, Rxfp1, Kctd1,
Elavl1, Proc, Ranbp9, Xpa, Lonrf1, Mllt3, Syt17, Nox4, Dlgap5, Dnah14, Apaf1, Nop53, Myef2, Krabd3, Ythdf3, Stau2, Mcm5, Slc16a8, Adgre5, Crybg2, Vcp, Pcnx2, Pde2a, Nab1, Atad2,
Ift52, Rpp40, Atf6, Cntnap1, Map3k1, Atpsckmt, Tnfaip1, Dzip1, Uxs1, Kcnu1, Pthlh, Phtf1, Niban3, Batf2, Eif3d, Xpnpep2, Acot12, Fam171a2, Ash1l, Lhx6, Ift54, Zfp35, Lrrc42, Plbd1, Eef1d,
Fau, Tead3, Kifap3, Eif3l, Zfp202, Trappc6b, Pih1d2, Vat1, Rassf3, Nt5c3b, Mmel1, Ubxn8, Cenpq, Abcb9, Vps13d, Trpm3, Oaz1, Xbp1, Ppp1r2, Duox2, Mbd6, Vgll4, Adgrl4, Apbb1, Ptprm,
Pcdh7, Dner, Ppp2r5d, Rpgrip1, Tap1, Atp1b3, Hdgfl2, Ndufa5, Nedd4, Armc9, Cenatac, Grk3, Cep192, Tmem200a, Bphl, Rhbdd3, Slc6a12, Brd10, Atp6v0d2, Rfng, Nova1, Ccdc106, Arhgef2, Fhod3, Cnn2,
Lekr1, Dyrk3, Dlst, Rbsn, Slc17a9, Bcl6b, Akr1e2, Atp1b4, Bex4, Kif3a, Grm2, Snx6, Ptpn9, Clip1, Synm, Mtnap1, Pdk1, St3gal3, Dgka, Ythdc2, Cul7, Heatr3, Zfp292, Slc6a4, Lsg1,
Dgcr8, Slc25a20, Hid1, Arl6ip6, Dock9, Pabpc1, Ctu2, Usp6nl, Mapk13, Cep57l1, Zfp521, Tspan15, Arap3, Gbp4, Slc15a4, Mtpap, Bcl11b, Gramd4, Trpc4ap, Nlrp12, Morc1, Dennd2a, Spef2, Slc47a1, Pi4ka,
Cmpk1, Ptk2b, Mpz, Gnai3, Hcls1, Tmem39a, Osbpl10, Rab17, Usp24, Cdc23, Ern1, Mpnd, Cpped1, Smad2, Eif4enif1, Camk1d, Slc39a12, Sec24c, Ndufv2, Ifi30, Pop1, Fhip2b, Fgf1, Slc38a9, Rce1,
Plin3, Tulp4, Srcap, Nrg1, Ppfia2, Actr3b, Ninl, Ryr3, Plekhm3, Emid1, Firrm, Tafa4, Cep15, Hmgcs2, Pdpn, Klf7, Gfra2, Kif18a, Taok3, Otc, Tbc1d31, Rab6b, Ndfip1, Anxa13, Reps2,
Rev1, Tnfrsf22, Dtd2, Rap1gap, Garre1, Gbf1, Esam, Dnajc7, Osbpl3, Csrnp3, Mgat4b, Dhx16, Wdr90, Arhgef4, Pbrm1, Ints4, Syt3, Tmem242, Vma21, Adam21, Bahcc1, Baiap2, RT1-Ha, Dedd2, Nfam1,
Cnmd, Simc1, Slc26a11, Slc12a4, Trappc12, Syce3, Mapre1, Prom2, Slc35f4, Ccnjl, Slamf1, Sgsm3, Capn1, Dcdc1-ps1, Cse1l, Rps6ka2, Suclg2, Tbc1d5, Mcmbp, Tatdn3, Fancm, Ushbp1, Sacs, Tbc1d25, Gatd3a,
Cdc25c, Wdr37, Trpv1, Myo15a, Cct4, Adcy1, Ctps1, Mto1, Hps4, Rhbdd2, Igsf9b, Prkg2, Stx7, Prdx4, Atxn1, Napb, Tmem50b, Tulp2, Nsmaf, Kank1, Dpy19l2, Ehd4, Mrps21, Ptprd, Trim38,
Mrpl28, Cd200, Stambp, Noc4l, Tab2, Prdm5, Rara, Mro, Phex, Ccnb1ip1, Agap3, Tmem243, Mob1b, Rhoa, Naa35, Aoc2-ps1, Cdkl2, Hdac3, Cables1, Eif4g1, Kif21b, Dnai4, Rps6kl1, Tex10, Krt72,
Lilrb4, Dgcr6, Adgrl2, Get4, Mbtd1, Dhx35, 6430548M08Rikl, Vps41, Acyp2, Ube2d3, Crocc, Ptcd3, Cyfip1, Cdhr2, Mtmr2, Ess2, Grb7, Uggt1, Fbxo34, Tbc1d4, Ddx60, Zfp638, Setd9-ps1, Sugt1, Cfdp1,
Mettl9, Ptprn2, Pom121, Prc1, Tas1r1, Metrnl, Sh2d4b, Cdh13, Ap2a1, Fbxw7, Gpi, Smpd2, Washc4, Ptprj, Agtpbp1, Ankle2, Plekhg7, Arid4a, Akirin2, Siral2, Gtpbp1, Eya3, Ppp2r1a, Cdk19, Src,
Scn4a, Golga7, Dlg2, Atp2c1, Sec16a, Plxnb3, Tgfbrap1, Nars2, Kirrel3, Nemp2, Trpa1, C2cd2, Nfkbiz, Rragb, Dmtf1, Hddc2, Ccdc136, Mtmr14, Gpat4, Caskin1, Cnbd2, Tor1a, Galntl5, Rfx3, Zfas1,
Bptf, Dync2i1, Rnf144b, Cntd1, Pdzd2, Sun5, Eipr1, Csf1, Map1b, Atp10a, Cnot1, Tjp2, Arhgap21, C16h19orf44, Ralgps2, Stat5a, Nup35, Ppie, Dip2b, Palld, Adam9, Rad54l, Map7, Sptlc1, Akap9,
Ggt1, Armc1, Opn1sw, Prkdc, Rps6ka3, Sts, Hmcn1, Mrps27, Myo7a, Gpatch2, Thbs2, Zfyve16, Fxr1, Exosc9, Spink6, Rnf145, Zfp280d, Ssna1, Fcgr3a, Arhgap25, Spopl, Kin, Poldip3, Gps2, Htra2,
Mcm3ap, Trappc9, Mki67, Rap2c, Wfdc1, Gon4l, Atp5f1b, Plcb3, Ubn1, Mastl, Rhebl1, Catsper4, Bend7, Ap3b1, Katnip, Ppp2r2b, Mlph, Eef2k, Rasa3, Gpm6a, Serpinf1, Klhdc3, Mtrex, Sgsm1, Zfp708,
Zfp692, Map4k3, Ssbp3, Tmem214, Wfikkn1, Cpsf3, Glul, Cdca7l, Msl3, Alox5, Jrkl, Dnase1l2, Sesn3, Scamp1, Cdk5rap1, Rimoc1, Rngtt, Kif18b, Cers4, Zscan18, Idua, Lig3, Bcas3, Pttg1, Dchs2,
Lrrc71, Phax, Dynlrb1, Thnsl2, Serinc3, Plekhg2, Kcnc1, Atg2a, Abtb2, Itpripl2, Limk2, Myo18a, Nr1h3, Hm13, Slf1, Ddx5, Slc12a1, Thap7, Mamstr, Nbeal1, Sfxn3, Gmcl1, Fyb2, Gmip, Kif5b,
St13, Cdipt, Acvr1b, Dop1b, Ppox, Tmco1, Arhgef10l, Eif3j, Hydin, Plcd3, Tmem260, Proser3, Hebp2, Kcnb1, Septin3, Lrrc27, Tmem208, Plin5, Rhpn1, Mmp2, Ercc1, Chd5, Apoh, Xpnpep1, Ppp1r16a,
Hapstr1, Polrmt, Mfsd4b2, Kdm2a, Ywhab, Efhd1, Unc79, Lhfpl5, Gapvd1, Antxr2, Ncor2, Ttll5, Ddr1, Edil3, Tomm22, Hivep2, Greb1, Mon1a, Topors, Map3k7, Swi5, Acaa2, Ccdc93, Nav2, Itm2c,
Slc22a18, Gria3, Fam107b, Armc8, Wdr49, Lmf1, Tmc4, Tfdp2, Selenoi, Patj, Nap1l4, Mat2a, Pus7l, Hook1, Foxi1, Hmga1, Pter, Drc8, Zfp24, Smc1b, Bud23, Dhdh, Sdsl, Rac1, Dhx57,
Rgs10, Tmem63b, Ttll12, Obsl1, Notch3, Syn2, Rgs12, Atp8b3, Rsph3, Hey1, Golt1b, Flywch1, Sardh, Stx8, Iars1, Pvr, Sfrp4, Khdrbs2, Cd200r1, Rbm33, Wbp1l, Pkd2, Igf2r, Ablim1, Fbxo11,
Tbx15, Gpat3, Kit, Itih5, Tesk1, Atp8b4, Nat10, Map4k4, Ndrg3, Syne2, Mtus2, Abca6, Ankrd44, Olfml2a, Esyt2, Tdrd5, Lcat, Ank2, Zc3h14, Slitrk4, Man2c1, Arnt, Trpt1, Pdia2, Prmt8

Identifier: DOID:1115
Synonyms: connective and soft tissue neoplasm; sarcomas; tumor of soft tissue and skeleton
Parent terms: is a cell type cancer; is a Connective and Soft Tissue Neoplasms
Child terms with annotated genes: angiosarcoma (22); bone sarcoma (88); malignant fibrous histiocytoma (4); leiomyosarcoma (18); central nervous system sarcoma (5); breast sarcoma (3); germ cell and embryonal cancer (71); small cell sarcoma (6); fibrosarcoma (16); Ewing sarcoma (15); liposarcoma (9); muscle cancer (72); clear cell sarcoma (1); spindle cell sarcoma (2); carcinosarcoma (3054); alveolar soft part sarcoma (2); uterine corpus sarcoma (1); endometrial stromal tumor (1); synovial sarcoma (10); epithelioid sarcoma (1); dendritic cell sarcoma (1); Kaposi's sarcoma (7); myeloid sarcoma (3); Phyllodes Tumor (18); Experimental Sarcoma (9); undifferentiated sarcoma (5)
